Gene set: PMC9528985-supp Gr.276591.122 Supplemental Table S5.xlsx-Nsd1 Down-Hgnc Symbol
Species: Homo sapiens
Database: Enrichr library Rummagene signatures
Study: PMC9528985
Set type: gene sets mined from supplementary tables of open-access papers
Resource: https://rummagene.com/

Labelled down (1004):
ADORA2B, KLHL3, NAA10, WNT16, EFNB1, PAX6, MYO5B, THRSP, NRK, C2CD2, CHST10, MEGF8, MFSD12, PLD2, DNAJC13, SPRYD3, PEX26, CALB2, BACE1, GLTP, UPP2, NTRK2, PFKM, DRAXIN, NOTCH3,
GSR, CRLF1, PAQR4, PLPP6, NDRG1, PAXX, LHPP, CACNG4, SNTA1, DCN, PCYOX1, ANXA7, SPOUT1, MCM6, SMDT1, MIF, DUSP23, ACO2, PFKL, TPP1, MFRP, KCNC2, RTN4R, AKR1B1, CBLB,
PAG1, MYO10, PREX1, BCL2L11, ZDHHC22, CMTM3, IL4, TGFA, TXNIP, ARL2, B4GALT2, PURG, MAPK3, RASGEF1A, MT-ND5, LLGL1, SLC25A23, BAX, CACNA2D2, MGRN1, SHROOM2, NCOA2, JMJD8, ATPAF1, ARFGAP3,
ALDH2, WDR70, FOXP4, ACAA2, RFXANK, DERPC, GPR137, ERI3, ARRDC4, MBOAT7, CCNYL3, GAS7, SLC29A2, DPY19L1, FGFR2, GABBR2, ALDOA, RGCC, ANAPC13, YIPF3, DCAKD, ZFTRAF1, SLC25A42, PDXP, CREB3L1,
PER3, DYNLT1, GRIK4, XTBD1, GCAT, RAD9A, NBEAL2, UBE2Q2, CARHSP1, ANXA11, SFXN5, LRP4, ERGIC3, COPS7B, MT1X, LIMS2, ETFB, YBX2, CLDN10, HBP1, MT3, GRIK1, YDJC, C2CD3, MMP24,
SLC2A3, FGFR1, TIMM17B, AKIP1, COCH, CCNE1, ZDHHC5, C1QTNF5, DGCR6L, SREBF1, PAQR6, EHD3, CRK, GM2A, RPL29, CASKIN1, NADSYN1, PIEZO2, QDPR, CHCHD10, DTX1, SKAP2, GLYR1, MED8, ZFR2,
ZNF319, PGAM4, PLXNC1, FN3KRP, LRP5, FEZ2, LAMTOR3, GPR6, FGFR3, RFNG, NXPH2, PTTG3P, SOCS2, NSD1, PTGFRN, PSD, NAAA, SYT6, ZNF575, CBFA2T3, NADK, IQSEC1, CROT, P4HA2, EFHD2,
OPRD1, SIAH2, NKAIN4, HTR1B, SLC52A1, NALF1, ATP5MC1, PARD6G, ADRM1, ISCU, FUCA1, UBR7, CTSF, TBCB, CAV1, ANKS1A, FCHO1, FBXO2, SCUBE1, MAPK7, EPAS1, S1PR1, NUP62CL, BRMS1L, CHRNB2,
VPS26B, MMP15, DRD2, EVA1A, DLK2, ANP32A, SLC52A2, MRPL53, CAPN5, PCBP4, TUBG1, SLC12A9, DHX35, MACROD1, ATF5, TTYH1, ENHO, SNRPA1, NPTXR, WASF3, NAGLU, PTTG2, LPCAT4, SORD, SIRPA,
OTOF, UQCC1, PLCH2, ACSS1, B3GAT1, MAP2K5, AGPAT3, RASA3, SOX2, MT-ATP8, RAVER2, MT-CO1, SH2B3, IGFBP5, PLBD2, MGAT5B, PAFAH1B3, RAPGEF3, ARL2BP, SEPTIN2, CAMSAP3, MICALL1, HTR3A, NACC2, HYPK,
MLYCD, TIMP4, HACL1, KIF1C, GRIN2D, CXCL14, CPAP, LMBRD2, VEGFD, MYORG, HPCAL1, TBL1Y, ATP1A2, CLMP, DDTL, PAQR7, CDC26, SERP2, NAA40, TPPP3, SCRIB, CTDSP1, SULF2, TIMM17A, OBSL1,
ENTPD2, PYGB, TBC1D19, LRRN2, NKD1, DHRS3, GAD1, SPACDR, ARAP1, SPTLC1, KASH5, SLC44A5, AMDHD2, RMI1, PEA15, FOLH1B, HEPACAM, ADCK1, DHRS1, PRSS35, CKB, NXF1, GASK1A, GPR139, FAM163B,
RASSF7, ADCYAP1R1, MAN1C1, TRHR, ABCB6, FLII, DAZAP2, DHRS13, CHST1, EFHD1, C2CD2L, DLX1, GPR146, PTTG1, HTR2C, UNG, TPBG, CCNYL1, PGAM1, RPS15, GLIS2, TIMP2, NEURL1B, DENND4B, GET3,
HS6ST1, KCNIP1, TNS3, GPR161, ALKBH7, G6PC3, SLC35C1, GRK6, HIGD2B, SHISA9, CBX6, GLUL, HTR6, IL3RA, NHERF1, ADRA2A, IGFBPL1, SERTAD2, LRFN4, ZDHHC12, LRTM2, OXA1L, EMX1, SKI, ZHX1,
MRPS2, SMUG1, RHOB, TXNDC5, GHITM, MAT2B, PORCN, SLC2A14, SULT1A2, FSCN1, CA5B, IMPDH2, RPS6KA4, LIMK1, BLOC1S2, PPP1R14B, LRP11, SAMD1, NFYC, PRDX6, GNAI3, SLC66A2, CIB1, RET, REEP3,
SELENOP, TMEM184B, PDGFRB, NAGA, CSK, OLFM1, TUBB3, XXYLT1, SGCB, PRODH, PRIM1, KATNIP, PRDX4, MARCKS, HTRA1, UBE2D1, MSRA, ADCY7, PRAG1, APPL2, FADS1, ABCC8, CERS1, ITPA, NT5C3B,
SLC27A3, HEXB, MRPL3, SCRG1, MEGF11, PIK3IP1, ULK1, SLCO1C1, RNF215, ASRGL1, LAMA5, TESK1, RHBDF1, EYA1, EZR, MAP3K1, MRPS14, STOML2, TSPAN15, SLC39A11, GSTM5, GPC1, PTGER3, VPS52, DDT,
ACAT2, RPS2, DNM1, POLR2F, SOX21, RAB3IL1, EPHX2, PBX3, PDE9A, H2AZ2, SLC25A22, ACSF2, HAP1, TMEM130, TMEM100, INTS3, ATP8A2, MLLT1, PDF, VASP, OXTR, SLA, SNX4, SLC38A3, SLF1,
HS3ST1, PBX4, NPLOC4, CELSR3, EML6, SH3BGRL3, B4GALT7, CHTF8, TLCD1, TMEM11, CTNNBL1, RXFP3, AKT3, DCLK3, PPP1CA, MAP2K2, RAB3D, CHRNA4, S100PBP, ATAT1, FOLH1, HCN2, PTN, ATP6V1G2, PDE2A,
MRPL12, ARHGEF16, SPSB3, ZDHHC24, PLPPR2, RALGDS, ZBTB7C, PTPRU, SHISA4, VWA8, UNC119, CST3, FZD2, S100A16, AIF1L, NSG2, PGS1, GAD2, HCFC1R1, DEGS1, SIDT2, MFAP1, APOE, TSPAN9, MTRFR,
RGMA, PLPP5, CAMK2N2, CPD, CTSA, CTSB, AFG3L2, RPS28, TRIM28, SLC6A17, FMC1, ACSL3, CMTM5, CAPZA1, PKIG, ZIC2, INTS7, DGCR6, SYNGR3, DOK4, GPRC5B, SYN2, GPR12, PPP2R5C, GAS1,
GLI2, FADS2, SENP3, SLC15A2, SRSF2, CA2, PGM1, ALDOC, MTMR4, NCDN, MAF1, FAM241B, HES5, SCD, CDC42EP2, IYD, DNM2, MAST1, LMO4, CDK5R1, PLA2G7, KCNAB2, CASP3, NNT, NDUFA11,
NMRAL1, STK11, WFS1, DCAF1, ADRA1B, MRPL42, ALDH3A2, GOLM2, CACNA1G, RGS19, FAAP100, KIF9, VSTM2B, NME3, RNPEPL1, ALG9, ACKR3, SST, FKBP1B, FKBP14, ARMCX6, NELL1, GRM4, LXN, CPT1A,
USP11, TSEN34, DBI, BAK1, HRK, PAQR8, TMEM108, ARHGAP44, SLC35F6, LYPD6B, PDK2, DEAF1, DGKZ, YWHAE, ATP2B3, KCNMA1, ZNF219, TCF3, PDPN, SDK2, SULT1A1, SNRK, TMBIM6, TNS2, KCNAB3,
DOLPP1, S1PR3, SOX8, ADAMTS2, PIGS, RBPMS, AMPH, NUDT16L1, SLC27A1, SEMA4F, RPS20, WNT7A, VIP, FBXO10, LRRC3B, FBXO7, SAMD14, FADS3, SLC43A2, ACADL, GTF2I, CXCL12, WWOX, FOXK2, UBR4,
SPTB, GRAMD2B, SMOC1, EFNB3, ST3GAL4, AMOTL2, ALPL, TAP1, CTSO, TAPBP, CCNYL2, DDAH2, MTFP1, SCP2, WBP1L, TSPAN33, RNF126, SOAT1, SYNPR, CASP7, RGS2, REXO1, CYGB, PDE8A, HRH3,
SLC25A4, PPP6R3, NXPH1, ABHD6, PPP2R2C, MT-CO3, ELMO2, ERICH1, TOX3, ADAMTS15, CPNE6, ADCY3, RPL10A, PSMB10, MGAT4B, SLC39A12, MBD2, THAP7, RHBDL1, ALDH6A1, MARCHF2, FMC1-LUC7L2, HTR7, KLC4, PAPSS2,
SLC7A2, TUBGCP6, ITM2C, SEPTIN8, EIF4A2, COMT, CDH24, NEUROD1, RAD50, NCKAP5L, FAM234A, BCAN, ANO10, VDAC3, SEMA4D, TOLLIP, MT2A, GORASP2, TBL1X, LRRC73, ISOC1, UTRN, NDRG2, MT-CYB, SLC22A17,
METRN, ECI1, NHSL2, SERF2, PALD1, MANEAL, M6PR, NPC1, ADPGK, NDUFS3, DENND10, NT5DC2, DHODH, GRB14, NOTCH2, EEIG1, SOX1, ANKRD6, TPD52L1, AK3, HSD17B8, STK32C, LHFPL2, PSMF1, PCBP3,
GYS1, COQ8A, B3GALT5, PLAAT3, PYCR3, SDC3, IKZF4, MED22, MXI1, LY6H, ARHGAP33, ZIC5, WIZ, FCGRT, NXPH3, SIRT3, MAN2B2, KCNG2, RPA2, NOXO1, FSD1, TMSB10, WNK2, SMAD3, PHF1,
TMEM38A, GLDC, RHOF, NFS1, SULT1A4, ROGDI, VEGFB, VWC2, NECAB2, COPZ1, LRRC20, SELENOM, HAGHL, RPL18A, HCN3, SH3GLB2, LAMTOR1, SEMA5B, KLHL5, BORCS5, LRRC3, RAC3, ADGRG1, CDR2L, CARS2,
PLXNB1, CRABP1, PNPO, PNPLA2, CCN3, GRIN3A, SLC1A3, TCTN2, SLC13A3, UBL7, THAP4, DBNDD1, UBA52, NRP2, PTPRF, SRRM2, N4BP3, SLC6A11, ZHX3, TUBB2A, APRT, GFRA2, PPP1R18, SPARCL1, TSPAN7,
ABHD3, IFTAP, TRAF7, TOM1, PLCB3, MPC1, SULT1A3, CSPG5, RCAN2, DENND10P1, GJA1, CDK2AP2, ID4, DNAJB1, NXPH4, NFKBIA, AJAP1, METTL21A, EMP2, SDCCAG8, PLEKHB2, SLC35H1, GGT7, RASAL1, MOGS,
SYT3, ITPK1, ABLIM2, BTBD2, LHX6, FAM174B, LDHB, MLC1, ZNF467, CSRP1, RNF208, IGSF21, ACOT11, TSPAN18, GSTM1, PLPP3, ECI2, PCMT1, ECH1, H3-5, HLF, STARD3, ZNF395, SLC30A3, H3-3A,
ADCY9, ORAI1, APMAP, FAM20C, LAPTM4A, TMEM234, AURKAIP1, SEMA4G, NASP, GPS1, ATF6B, DBP, CLDND1, FZD3, CHRM1, SRM, ACTN2, CRAT, DNAJA4, ANKRD10, ATP13A2, ADGRB1, FZR1, TP53I13, GAL3ST4,
EGLN3, PPP1R3G, AP3B2, DAD1, CNDP2, PLPPR3, ENTREP1, REV3L, HIGD2A, KAT2A, GTPBP1, MTSS2, B3GNT2, CDKN1C, PHC1, MAZ, NKD2, CYB561D2, DNAJC4, SFT2D2, VAT1L, SLC32A1, RAB7A, ANAPC11, MT-ND4,
IGSF11, FNIP2, DELE1, TTC8, ADAMTS12, ILF3, NTSR1, CIAPIN1, TVP23A, ATP1B2, SNU13, RGS12, PGP, ADGRA1, ANP32CP, TUBB4B, KCNJ10, PGBD5, CCNG2, CBLN4, MAP4K2, CIAO2A, PLD3, GALNT16, TBC1D30,
PLXND1, NR2E1, NAT14, FZD4, ALAD, RIMS3, SLC6A1, PDCD4, AUP1, CDH9, F3, TAC3, RNF181, ELAVL3, UBIAD1, SLC48A1, ARF5, PIAS3, RIDA, PRRC1, RAP1GAP, CRYZ, FAM171A1, CADM4, MMD2,
JPH4, BAIAP2, BTBD3, DTX3, IDH2, VCL, EPHA8, PINK1, UGP2, TMC7, LRRC8A, UNC5B, MDK, IGSF8, FAIM2, BRINP2, CYP46A1, SH3PXD2B, CELSR1, TECPR2, MDGA1, MEIS2, MGLL, LYPD1, FBXL15,
NIT2, UBE2I, LRRN1, HADH, MFGE8, METTL9, HSPA1B, TRAPPC11, EDNRB, FLOT1, TIMP3, PSEN2, GALNT14, VPS13D, NIPAL3, FAM131C, PPP1R3C, ASB13, PATL1, NEK7, TLCD4, ABHD16A, ZNF511, VPS13A, HMBS,
RELL2, TFEB, ARX, CELF5
